Organism: Homo sapiens
Source: Human Phenotype Ontology gene annotations

Genes with this phenotype in their diseases (1):
- KYNU (kynureninase): Hydroxykynureninuria (ORPHA:79155, obligate)

Further genes annotated to more specific terms (1):
- TDO2 (tryptophan 2,3-dioxygenase)

Phenotype: Abnormal circulating tryptophan concentration
Any deviation from the normal concentration of tryptophan in the blood circulation.
Identifier: HP:0004365
Synonyms: Abnormal tryptophan level; Abnormality of tryptophan metabolism
Parent terms: is a Abnormal circulating aromatic amino acid concentration
Child terms with annotated genes: Hypertryptophanemia (1)
